# ABalappapap

Organism: Caenorhabditis elegans
Source: WormBase anatomy annotations

embryonic cell

Genes expressed here (3):
- elt-6 (Transcription factor elt-6): WBPaper00004833
- egl-18 (Putative transcription factor egl-18): WBPaper00004833
- hcp-3 (Histone H3-like centromeric protein hcp-3): uncertain, WBPaper00005281

Identifier: WBbt:0006675
Parent terms: is a apoptotic cell; is a embryonic cell
